Regulator (lncRNA or gene): NR_023387
Species: Homo sapiens
Database: LncTarD

Negatively regulated targets (1):
- MGP (matrix Gla protein): Renal cell carcinoma, cell proliferation(-);cell migration(-);cell invasion(-);cell metastasis(-);tumor growth(-);epithelial to mesenchymal transition(-); PMID 31432508
